neuromyelitis optica
Homo sapiens, Rat Genome Database disease ontology annotations

A central nervous system disease characterized by inflammation of the optic nerve (optic neuritis) and inflammation of the spinal cord (myelitis).

Identifier: DOID:8869
Synonyms: Devic's disease; Devic's neuromyelitis optica; Devic's syndrome; Devic disease; Devic neuromyelitis optica; Devic neuromyelitis opticas
Parent terms: is a autoimmune disease of peripheral nervous system; is a transverse myelitis; is a optic neuritis
Evidence codes: EXP inferred from experiment; IAGP association of genotype and phenotype; IDA direct assay; IEP expression pattern; ISO sequence orthology

Genes annotated directly (17):
- CHI3L1 (chitinase 3 like 1): IEP PMID:21159721
- IL6 (interleukin 6): severity, IEP PMID:20128675
- HLA-DRB1 (major histocompatibility complex, class II, DR beta 1): IAGP PMID:21748712 | susceptibility, IAGP PMID:27049564
- MMP9 (matrix metallopeptidase 9): IEP PMID:21621856
- CHIA (chitinase acidic): IEP PMID:21159721
- NEFH (neurofilament heavy chain): IEP PMID:23316360
- S100B (S100 calcium binding protein B): IEP PMID:21371524
- HLA-DQB1 (major histocompatibility complex, class II, DQ beta 1): susceptibility, IAGP PMID:21908482; IAGP PMID:27049564
- AQP4 (aquaporin 4): EXP from CTD PMID:18509235; IAGP PMID:23116879; IDA PMID:16087714; 5 more | disease progression, IDA PMID:18420727 | sexual dimorphism, IDA PMID:24425068
- IL32 (interleukin 32): exacerbates, IEP PMID:23180362
- MOG (myelin oligodendrocyte glycoprotein): IDA PMID:24425068
- IL21 (interleukin 21): IEP PMID:23041403
- NEFL (neurofilament light chain): IEP PMID:33317883
- MBP (myelin basic protein): EXP from CTD PMID:18509235
- CD59 (CD59 molecule (CD59 blood group)): severity, ISO PMID:28212662
- GFAP (glial fibrillary acidic protein): EXP from CTD PMID:18509235
- CHIT1 (chitinase 1): IEP PMID:21159721
